regulation of chaperone-mediated autophagy (GO:1904714)
Homo sapiens, miEAA, GO Annotations indirect mature

microRNAs (105):
- hsa-let-7b-5p
- hsa-let-7e-5p
- hsa-let-7g-5p
- hsa-miR-100-5p
- hsa-miR-106b-5p
- hsa-miR-1207-5p
- hsa-miR-1226-3p
- hsa-miR-125a-5p
- hsa-miR-125b-5p
- hsa-miR-1260b
- hsa-miR-1296-5p
- hsa-miR-130a-3p
- hsa-miR-155-5p
- hsa-miR-15b-5p
- hsa-miR-16-5p
- hsa-miR-17-5p
- hsa-miR-185-5p
- hsa-miR-186-5p
- hsa-miR-18a-5p
- hsa-miR-1910-5p
- hsa-miR-192-5p
- hsa-miR-193b-3p
- hsa-miR-197-3p
- hsa-miR-204-3p
- hsa-miR-20a-5p
- hsa-miR-215-5p
- hsa-miR-221-3p
- hsa-miR-221-5p
- hsa-miR-23b-3p
- hsa-miR-24-3p
- hsa-miR-25-3p
- hsa-miR-26b-5p
- hsa-miR-296-3p
- hsa-miR-30a-5p
- hsa-miR-30c-5p
- hsa-miR-30e-5p
- hsa-miR-3150b-3p
- hsa-miR-3179
- hsa-miR-3192-5p
- hsa-miR-3202
- hsa-miR-324-3p
- hsa-miR-326
- hsa-miR-330-5p
- hsa-miR-335-5p
- hsa-miR-339-5p
- hsa-miR-340-3p
- hsa-miR-342-3p
- hsa-miR-361-3p
- hsa-miR-412-3p
- hsa-miR-421
- hsa-miR-423-3p
- hsa-miR-4314
- hsa-miR-4328
- hsa-miR-4441
- hsa-miR-4457
- hsa-miR-4467
- hsa-miR-4482-3p
- hsa-miR-455-3p
- hsa-miR-4646-5p
- hsa-miR-4659a-5p
- hsa-miR-4659b-5p
- hsa-miR-4731-3p
- hsa-miR-4736
- hsa-miR-4747-5p
- hsa-miR-4763-3p
- hsa-miR-4776-3p
- hsa-miR-4784
- hsa-miR-4801
- hsa-miR-484
- hsa-miR-486-3p
- hsa-miR-497-5p
- hsa-miR-501-5p
- hsa-miR-503-5p
- hsa-miR-505-3p
- hsa-miR-5186
- hsa-miR-5196-5p
- hsa-miR-5590-5p
- hsa-miR-615-3p
- hsa-miR-619-5p
- hsa-miR-6499-3p
- hsa-miR-6506-5p
- hsa-miR-6516-5p
- hsa-miR-652-3p
- hsa-miR-663a
- hsa-miR-663b
- hsa-miR-665
- hsa-miR-6732-5p
- hsa-miR-6770-3p
- hsa-miR-6805-5p
- hsa-miR-6820-5p
- hsa-miR-6838-3p
- hsa-miR-6840-3p
- hsa-miR-6888-5p
- hsa-miR-7150
- hsa-miR-7159-3p
- hsa-miR-744-5p
- hsa-miR-760
- hsa-miR-765
- hsa-miR-8073
- hsa-miR-877-5p
- hsa-miR-92a-3p
- hsa-miR-93-3p
- hsa-miR-93-5p
- hsa-miR-941
- hsa-miR-96-5p
